CCDC86 (Homo sapiens): relations recorded in curated interaction databases

CCDC86 interacts with ABT1 (BioGRID) [PMID 33961781]; ADARB1 (BioGRID) [PMID 33961781]; ANOS1 (BioGRID) [PMID 33961781]; ARHGAP22 (BioGRID) [PMID 32203420]; ARHGAP23 (BioGRID) [PMID 32203420]; ARHGAP24 (BioGRID) [PMID 32203420]; ARHGAP40 (BioGRID) [PMID 32203420]; ARHGEF19 (IntAct/BioGRID) [PMID 32203420]; ARHGEF25 (BioGRID) [PMID 32203420]; ARHGEF4 (BioGRID) [PMID 32203420]; ARHGEF5 (BioGRID) [PMID 32203420]; ATP1A1 (BioGRID) [PMID 35681168]; BIRC3 (BioGRID) [PMID 30948266]; BRD3 (BioGRID) [PMID 30554943]; CBX6 (BioGRID) [PMID 33961781]; CCDC102B (IntAct/BioGRID) [PMID 30021884]; CDC14B (IntAct/BioGRID) [PMID 27880917]; CDX1 (BioGRID) [PMID 33961781]; CHMP4C (BioGRID) [PMID 31586073]; CIT (BioGRID) [PMID 31586073]; CNBP (BioGRID) [PMID 33961781]; DAXX (BioGRID) [PMID 33961781]; DDRGK1 (BioGRID) [PMID 32807901]; DDX21 (BioGRID) [PMID 33961781]; DGCR8 (BioGRID) [PMID 33961781].
CCDC86 interacts with DLST (IntAct/BioGRID/HPRD) [PMID 16169070]; DOT1L (BioGRID) [PMID 35850772]; E2F4 (BioGRID) [PMID 35253629]; EFTUD2 (BioGRID) [PMID 28515276]; EPHA10 (IntAct/BioGRID) [PMID 35384245]; ESR1 (IntAct/BioGRID) [PMID 31527615]; FANCD2 (BioGRID) [PMID 31180492]; FBL (IntAct/BioGRID) [PMID 26186194, 29568061]; FBXW7 (BioGRID) [PMID 33658012]; FGD1 (BioGRID) [PMID 32203420]; FGD4 (BioGRID) [PMID 32203420]; FOXQ1 (IntAct/BioGRID) [PMID 25609649]; H2AB2 (BioGRID) [PMID 33961781]; H2AB3 (BioGRID) [PMID 33961781]; H2AC11 (BioGRID) [PMID 33961781]; H2AC13 (BioGRID) [PMID 33961781]; H2AC15 (BioGRID) [PMID 33961781]; H2AC16 (BioGRID) [PMID 33961781]; H2AC17 (BioGRID) [PMID 33961781]; H2AC20 (BioGRID) [PMID 33961781]; H2AC4 (BioGRID) [PMID 27248496, 33961781]; H2AC8 (BioGRID) [PMID 27248496, 33961781]; H2AX (IntAct/BioGRID) [PMID 28514442, 33961781]; H2BC10 (IntAct/BioGRID) [PMID 25281560, 34079125]; H2BC21 (BioGRID) [PMID 35271311].
CCDC86 interacts with H2BC26 (BioGRID) [PMID 33961781]; H2BC3 (BioGRID) [PMID 27248496]; H2BC4 (IntAct/BioGRID) [PMID 25281560, 34079125]; H2BC6 (IntAct/BioGRID) [PMID 25281560, 34079125]; H2BC7 (IntAct/BioGRID) [PMID 25281560, 34079125]; H2BC8 (IntAct/BioGRID) [PMID 25281560, 34079125]; H3C1 (BioGRID) [PMID 26527279, 36089195]; H3C10 (BioGRID) [PMID 26527279, 36089195]; H3C11 (BioGRID) [PMID 26527279, 36089195]; H3C12 (BioGRID) [PMID 26527279, 36089195]; H3C2 (BioGRID) [PMID 26527279, 36089195]; H3C3 (BioGRID) [PMID 26527279, 36089195]; H3C4 (BioGRID) [PMID 26527279, 36089195]; H3C6 (BioGRID) [PMID 26527279, 36089195]; H3C7 (BioGRID) [PMID 26527279, 36089195]; H3C8 (BioGRID) [PMID 26527279, 36089195]; H4C1 (BioGRID) [PMID 27248496, 30804502]; H4C11 (BioGRID) [PMID 27248496, 30804502]; H4C12 (BioGRID) [PMID 27248496, 30804502]; H4C13 (BioGRID) [PMID 27248496, 30804502]; H4C14 (BioGRID) [PMID 27248496, 30804502]; H4C15 (BioGRID) [PMID 27248496, 30804502]; H4C16 (BioGRID) [PMID 27248496, 30804502]; H4C2 (BioGRID) [PMID 27248496, 30804502]; H4C3 (BioGRID) [PMID 27248496, 30804502].
CCDC86 interacts with H4C4 (BioGRID) [PMID 27248496, 30804502]; H4C5 (BioGRID) [PMID 27248496, 30804502]; H4C6 (BioGRID) [PMID 27248496, 30804502]; H4C8 (BioGRID) [PMID 27248496, 30804502]; H4C9 (BioGRID) [PMID 27248496, 30804502]; HABP4 (BioGRID) [PMID 28695742]; HDLBP (BioGRID) [PMID 36244648]; HMGB2 (BioGRID) [PMID 35271311]; HNRNPU (IntAct/BioGRID) [PMID 26496610]; IFI16 (BioGRID) [PMID 25693804]; ILF3 (BioGRID) [PMID 33961781]; KIF14 (BioGRID) [PMID 31586073]; KIF20A (BioGRID) [PMID 31586073]; KRR1 (BioGRID) [PMID 33961781]; LARP7 (BioGRID) [PMID 33961781]; LIN28A (BioGRID) [PMID 33961781]; LIN28B (BioGRID) [PMID 33961781]; LMTK2 (IntAct/BioGRID) [PMID 35384245]; MAFB (BioGRID) [PMID 31822558]; MAP1B (BioGRID) [PMID 35777956]; MEN1 (BioGRID) [PMID 35850772]; MERTK (IntAct/BioGRID) [PMID 35384245]; MKI67 (IntAct/BioGRID) [PMID 26949251]; MNDA (IntAct/BioGRID) [PMID 25665578]; MRTO4 (IntAct/BioGRID) [PMID 30021884].
CCDC86 interacts with MYC (BioGRID) [PMID 29467282, 35013218, 36424410]; MYCN (BioGRID) [PMID 35013218]; NANOG (BioGRID) [PMID 26687479]; NEIL1 (BioGRID) [PMID 33961781]; NIFK (BioGRID) [PMID 33961781]; NLE1 (BioGRID) [PMID 37689310]; NLRP3 (IntAct/BioGRID) [PMID 26496610]; NOP56 (BioGRID) [PMID 26344197]; NPM1 (IntAct/BioGRID) [PMID 26496610, 35271311]; NSA2 (IntAct/BioGRID) [PMID 26186194, 28514442, 33961781]; NUPR1 (BioGRID) [PMID 32780723]; OASL (BioGRID) [PMID 33961781]; OBSL1 (BioGRID) [PMID 24711643, 31343991]; OGT (BioGRID) [PMID 32994395]; PABPC1 (IntAct) [PMID 26496610]; PLEKHA4 (BioGRID) [PMID 31091453]; PRKRA (BioGRID) [PMID 33961781]; PRR11 (BioGRID) [PMID 26186194, 33961781]; PRR3 (BioGRID) [PMID 33961781]; PSPC1 (BioGRID) [PMID 35271311]; PYHIN1 (BioGRID) [PMID 28077445]; RAF1 (BioGRID) [PMID 36244648]; RANBP9 (BioGRID) [PMID 35833506]; RARA (BioGRID) [PMID 26496610, 35271311]; RASGRF2 (BioGRID) [PMID 32203420].
CCDC86 interacts with RBM19 (BioGRID) [PMID 33961781]; RC3H1 (BioGRID) [PMID 30209976]; RC3H2 (BioGRID) [PMID 30209976]; RECQL4 (BioGRID) [PMID 29229926]; REXO4 (BioGRID) [PMID 33961781]; RICTOR (BioGRID) [PMID 35973513]; RIOK1 (BioGRID) [PMID 21081503]; RPL11 (BioGRID) [PMID 33961781]; RPL15 (BioGRID) [PMID 33961781]; RPL17 (BioGRID) [PMID 33961781]; RPL23A (BioGRID) [PMID 33961781]; RPL31 (BioGRID) [PMID 33961781]; RPL8 (BioGRID) [PMID 26186194]; RPS10 (BioGRID) [PMID 33961781]; RPS14 (BioGRID) [PMID 33961781]; RPS16 (BioGRID) [PMID 35271311]; RPS3A (BioGRID) [PMID 33961781]; RPS6 (IntAct/BioGRID) [PMID 29568061, 33961781]; RSL1D1 (BioGRID) [PMID 33961781]; SERBP1 (BioGRID) [PMID 28695742]; SH3BP1 (BioGRID) [PMID 32203420]; SIRT7 (BioGRID) [PMID 22586326]; SKA3 (BioGRID) [PMID 33106477]; SMARCB1 (IntAct) [PMID 30108113]; SNIP1 (BioGRID) [PMID 30404004].
CCDC86 interacts with SRPK1 (IntAct/BioGRID) [PMID 32707033]; SRPK2 (IntAct/BioGRID) [PMID 26167880, 32707033]; SRPK3 (IntAct/BioGRID) [PMID 23602568, 32707033, 33961781]; SRSF1 (BioGRID) [PMID 33961781]; SRSF4 (BioGRID) [PMID 33961781]; SRSF5 (BioGRID) [PMID 33961781]; SRSF6 (BioGRID) [PMID 33961781]; STAU1 (BioGRID) [PMID 30948266]; STK38L (IntAct) [PMID 30108113]; SURF6 (BioGRID) [PMID 33961781]; TAX1BP1 (BioGRID) [PMID 33545068]; TEK (IntAct/BioGRID) [PMID 35384245]; TLX2 (IntAct/BioGRID) [PMID 35140242]; TPT1 (BioGRID) [PMID 35271311]; TRIM67 (BioGRID) [PMID 36215168]; USP14 (BioGRID) [PMID 30425250]; XPC (IntAct) [PMID 34591642]; YBX2 (BioGRID) [PMID 33961781]; ZBTB2 (BioGRID) [PMID 33301849]; ZC3H18 (BioGRID) [PMID 29298432]; ZCRB1 (IntAct/BioGRID) [PMID 28514442, 33961781]; ZRANB1 (BioGRID) [PMID 35944360]; ZRANB2 (BioGRID) [PMID 35831314].